Organism: Homo sapiens
Source: ChEA3 tissue library, circulatory
Content: genes co-expressed with the factor in samples of this tissue

Co-expressed genes (300):
ZNF426, ZFP62, ZNF286A, POLI, ZNF623, ARRDC3, SPATA7, MEX3C, ZNF518B, SUDS3, KLHL20, MGA, PELI2, KDM5B, SLC9C2, TNKS, USP25, ZNF836, MTND2P18, OR7E15P, ZNF606, ASB7, TMCC1, ZMYM4, ZNF227,
MORC3, SLX4IP, IMPG2, SLC8A3, ZBTB34, ATG14, TMEM260, TTC17, ZNF449, RC3H2, NOX4, TRPC5, KLHDC10, REST, AKAP10, ARB2A, RP11-113D6.10, ZNF543, ZNF84, ATF2, RP11-430H12.2, TASOR, ATL3, ZNF234, ZNF329,
RP11-317B17.4, RP3-382I10.7, CCNY, DYM, PLEKHA8, PIK3C3, CTD-2245F17.3, ULK2, ZNF514, EIF2S3, ZBED8, ZNF285, ZFX, CDK13, AGO4, SMAD4, RP11-39E3.5, ZDBF2, ITPR2, DHX40, ZCCHC7, ZNF555, APPBP2, STX6, ZNF717,
POFUT4, ZNF252P, MYLK4, TOR1AIP2, CMTR2, ZNF395, ZSCAN29, PLD1, FBXO28, ABRAXAS1, ZNF322, ANO6, SPICE1, ZNF250, KDM5A, DENND4C, ZYG11B, KDM3A, DCUN1D4, RIC1, AKT3, PRR14L, TSPYL5, ZNF28, ZNF501,
ITCH, SLC25A2, ZBTB14, ACER2, TRIM13, SMG1P5, MTMR4, RP4-635A23.3, WDR48, DNAJC16, TRAV37, RETREG3, PRELID2, EPS15, ZNF140, CDS2, AGTPBP1, INTS3, METTL15, DNAH11, MDM2, NFU1P2, RAB33B, ZNF557, IMP3P1,
AC007326.9, DIXDC1, ZNF704, FBXL20, ADAM17, RP11-471G13.5, ATP7A, PSEN1, ZNF627, RP11-769N22.2, SBNO1, VIRMA, UBE4A, PAPOLG, MTND5P27, SP4, CSGALNACT1, RP11-322A17.3, KLF3, SAMM50P1, TP53INP1, CARF, GDAP2, CHD6, RP5-998N21.3,
RP11-360A9.3, BROX, RNF146, ZNF451, FBXW2, ZNF624, UBR2, RP11-111G20.3, RP11-274E7.1, MARK2P11, MTND3P3, RP11-736K12.1, GALNT15, DDX6, GS1-69O6.1, ELOCP23, AC004866.3, AC007322.7, AC009237.4, AC018892.8, AP000403.3, DPRXP7, GS1-388B5.5, HSPE1P24, IGLJ7,
OR8H2, RFPL4AP5, RP11-115A15.4, RP11-16O13.1, RP11-173M1.3, RP11-19H6.1, RP11-265D20.1, RP11-298E10.1, RP11-760D2.4, TSPY9, USP9YP27, SLC25A51, AKAP12, HMGB1P41, SLC39A9, NBAS, ERC2, GPBP1L1, SPAST, MARK3P1, OSBPL9P5, RP11-551G24.3, WNK3, KRTAP6-2, AP000867.14,
CTC-394G3.2, OR5M14P, ACVR2A, RP3-363L9.1, RFTN2, OR5W1P, PPP1R3B, STRN3, AC139103.1, CTD-2540L5.9, RP11-304C16.2, CTPS2, RPL7L1P7, CTNNB1, MS4A13, TTC21B, STX7, SETDB1, EGLN1, CDKAL1, ZNF124, RC3H1, NPHP3, ZNF740, LSM11,
ZBTB18, SNTB2, OR52Y1P, MTND1P7, ADAM20P1, ANKIB1, KRABD2, CSNK1A1, RP11-781P14.3, DESI2, ZNF33B, TOGARAM1, CSNK1G1, TCF12, RP11-392C20.1, ZNF813, ZNF490, PRKD3, SBF2, DNAH8, OR4K11P, WDR27, FBXO38, CYLC1, MTND4P4,
RP13-77O11.12, BCAT1, SIRT5, EPB41L5, ELP2, ZNF436, RNF169, KB-1125A3.14, E2F5, OR13K1P, MAP3K1, ACKR5, KLHDC1, DNAJC18, SCN8A, GABPB1, RP11-255E6.5, NUP43, LDAF1, ZNF761, HERC1, DDHD2, OR4K1, RNF2, SLC30A6,
SEPSECS, POLR2M, MRAP2, OR1S1, ULK4, OR5BJ1P, LRIG2, EIF2A, RAF1P1, ZMYM1, EPB41L3, ZNF486, RBMXL3, OR5BK1P, DUSP6, ZNF354C, RSPRY1, CLASP1, LETMD1, USP3, IRGQ, WASHC4, PTPRB, PTPN4, GLCE

Transcription factor: ZFP90 (ZFP90 zinc finger protein)
